TG(18:4(6Z,9Z,12Z,15Z)/22:1(13Z)/22:6(4Z,7Z,10Z,13Z,16Z,19Z))
Homo sapiens, Harmonizome dataset HMDB Metabolites of Enzymes

Link: http://www.hmdb.ca/metabolites/HMDB55439
Set type: metabolite
Association: protein-metabolite associations by manual literature curation
Measurement: association by literature curation

Genes (34):
- MTTP (microsomal triglyceride transfer protein)
- PLB1 (phospholipase B1)
- LIPA (lipase A, lysosomal acid type)
- APOB (apolipoprotein B)
- LIPC (lipase C, hepatic type)
- CPT2 (carnitine palmitoyltransferase 2)
- LIPE (lipase E, hormone sensitive type)
- MOGAT1 (monoacylglycerol O-acyltransferase 1)
- APOA5 (apolipoprotein A5)
- DGAT1 (diacylglycerol O-acyltransferase 1)
- LIPG (lipase G, endothelial type)
- APOC3 (apolipoprotein C3)
- PNPLA4 (patatin like domain 4, phospholipase and triacylglycerol lipase)
- MOGAT3 (monoacylglycerol O-acyltransferase 3)
- MGLL (monoglyceride lipase)
- LIPF (lipase F, gastric type)
- PNLIPRP2 (pancreatic lipase related protein 2 (gene/pseudogene))
- P4HB (prolyl 4-hydroxylase subunit beta)
- PNLIPRP1 (pancreatic lipase related protein 1)
- MOGAT2 (monoacylglycerol O-acyltransferase 2)
- CETP (cholesteryl ester transfer protein)
- CEL (carboxyl ester lipase)
- APOA1 (apolipoprotein A1)
- DGAT2 (diacylglycerol O-acyltransferase 2)
- CPT1B (carnitine palmitoyltransferase 1B)
- CD36 (CD36 molecule (CD36 blood group))
- APOA4 (apolipoprotein A4)
- CPT1A (carnitine palmitoyltransferase 1A)
- CES1 (carboxylesterase 1)
- APOE (apolipoprotein E)
- PNLIP (pancreatic lipase)
- LPL (lipoprotein lipase)
- PNPLA3 (patatin like domain 3, 1-acylglycerol-3-phosphate O-acyltransferase)
- SLC27A1 (solute carrier family 27 member 1)
